ANKRD6 (ankyrin repeat domain 6)
Homo sapiens, RegNetwork

Targets (2):
- CSNK1E (casein kinase 1 epsilon)
- AXIN2 (axin 2)
